Organism: Gallus gallus
Source: Gene Ontology annotations
Aspect: biological process
Evidence codes: IEA electronic annotation

Genes annotated directly (1):
- DLL1 (delta like canonical Notch ligand 1): involved in, IEA

Further genes annotated to more specific terms (2):
MSTN, IGF2

GO term: regulation of skeletal muscle tissue growth
Any process that modulates the frequency, rate or extent of skeletal muscle growth.
Identifier: GO:0048631
Parent terms: is a regulation of developmental growth
Regulates: regulates skeletal muscle tissue growth
Child terms with annotated genes: negative regulation of skeletal muscle tissue growth (1); positive regulation of skeletal muscle tissue growth (2)
